amyotrophic lateral sclerosis type 22
Homo sapiens, Rat Genome Database disease ontology annotations

An amyotrophic lateral sclerosis that has material basis in mutation in the TUBA4A gene on chromosome 2q35.

Identifier: DOID:0060355
Synonyms: ALS 22; ALS22; amyotrohpic lateral sclerosis 22 with or without frontotemporal dementia; amyotrophic lateral sclerosis 22; amyotrophic lateral sclerosis 22 with frontotemporal dementia; amyotrophic lateral sclerosis 22 with or without frontotemporal dementia
Parent terms: is a amyotrophic lateral sclerosis; is a frontotemporal dementia
Evidence codes: IAGP association of genotype and phenotype

Genes annotated directly (1):
- TUBA4A (tubulin alpha 4a): IAGP from ClinVar; IAGP from OMIM; IAGP from ClinVar PMID:25741868
